# maintenance of protein location

Organism: Homo sapiens
Source: Harmonizome dataset GO Biological Process Annotations 2015
Set type: biological process

Any process in which a protein is maintained in a location and prevented from moving elsewhere. These include sequestration, stabilization to prevent transport elsewhere and the active retrieval of proteins that do move away. (Gene Ontology, GO_0045185)

Genes (110):
- TONSL (tonsoku like, DNA repair protein)
- CER1 (cerberus 1, DAN family BMP antagonist)
- TLN2 (talin 2)
- TOPORS (TOP1 binding arginine/serine rich protein, E3 ubiquitin ligase)
- PKD1 (polycystin 1, transient receptor potential channel interacting)
- IL10 (interleukin 10)
- SYNE1 (spectrin repeat containing nuclear envelope protein 1)
- BCL3 (BCL3 transcription coactivator)
- NFKBIA (NFKB inhibitor alpha)
- MORC3 (MORC family CW-type zinc finger 3)
- SPTBN4 (spectrin beta, non-erythrocytic 4)
- HOOK3 (hook microtubule tethering protein 3)
- PEX14 (peroxisomal biogenesis factor 14)
- GYPA (glycophorin A (MNS blood group))
- TMSB4X (thymosin beta 4 X-linked)
- PEX5L (peroxisomal biogenesis factor 5 like)
- PSMD10 (proteasome 26S subunit, non-ATPase 10)
- KNL1 (kinetochore scaffold 1)
- YWHAB (tyrosine 3-monooxygenase/tryptophan 5-monooxygenase activation protein beta)
- TEX14 (testis expressed 14, intercellular bridge forming factor)
- TMSB10 (thymosin beta 10)
- SPAG4 (sperm associated antigen 4)
- TWF2 (twinfilin actin binding protein 2)
- CEP43 (centrosomal protein 43)
- EPB41L3 (erythrocyte membrane protein band 4.1 like 3)
- LTBP1 (latent transforming growth factor beta binding protein 1)
- CLASP2 (cytoplasmic linker associated protein 2)
- SCIN (scinderin)
- SRI (sorcin)
- SEH1L (SEH1 like nucleoporin)
- THRA (thyroid hormone receptor alpha)
- NR5A1 (nuclear receptor subfamily 5 group A member 1)
- TWF1 (twinfilin actin binding protein 1)
- CCDC22 (CCC complex scaffolding subunit CCDC22)
- AURKB (aurora kinase B)
- GRIK5 (glutamate ionotropic receptor kainate type subunit 5)
- NFKBIE (NFKB inhibitor epsilon)
- KDELR1 (KDEL endoplasmic reticulum protein retention receptor 1)
- NFKBIL1 (NFKB inhibitor like 1)
- OS9 (OS9 endoplasmic reticulum lectin)
- DBN1 (drebrin 1)
- CEP57L1 (centrosomal protein 57 like 1)
- SUPT7L (SPT7 like, STAGA complex subunit gamma)
- CLASP1 (cytoplasmic linker associated protein 1)
- CAMSAP3 (calmodulin regulated spectrin associated protein family member 3)
- VPS13D (vacuolar protein sorting 13 homolog D)
- CD4 (CD4 molecule)
- BICD2 (BICD cargo adaptor 2)
- CHAMP1 (chromosome alignment maintaining phosphoprotein 1)
- ARL2BP (ARF like GTPase 2 binding protein)
- TMSB4Y (thymosin beta 4 Y-linked)
- CEP20 (centrosomal protein 20)
- ARL2 (ARF like GTPase 2)
- TLN1 (talin 1)
- AURKC (aurora kinase C)
- HSPA5 (heat shock protein family A (Hsp70) member 5)
- SGO1 (shugoshin 1)
- GOPC (golgi associated PDZ and coiled-coil motif containing)
- MDFI (MyoD family inhibitor)
- GSN (gelsolin)
- LATS1 (large tumor suppressor kinase 1)
- DAG1 (dystroglycan 1)
- GCC2 (GRIP and coiled-coil domain containing 2)
- SYNE3 (spectrin repeat containing nuclear envelope family member 3)
- TAF8 (TATA-box binding protein associated factor 8)
- FBN2 (fibrillin 2)
- NDC80 (NDC80 kinetochore complex component)
- FBN1 (fibrillin 1)
- CAV1 (caveolin 1)
- VPS13C (vacuolar protein sorting 13 homolog C)
- RB1 (RB transcriptional corepressor 1)
- BICD1 (BICD cargo adaptor 1)
- SRGN (serglycin)
- PDIA2 (protein disulfide isomerase family A member 2)
- MXI1 (MAX interactor 1, dimerization protein)
- KDELR2 (KDEL endoplasmic reticulum protein retention receptor 2)
- GPAA1 (glycosylphosphatidylinositol anchor attachment 1)
- CEP350 (centrosomal protein 350)
- CENPE (centromere protein E)
- SORL1 (sortilin related receptor 1)
- JUP (junction plakoglobin)
- SUN2 (Sad1 and UNC84 domain containing 2)
- TAF3 (TATA-box binding protein associated factor 3)
- SUFU (SUFU negative regulator of hedgehog signaling)
- CEP57 (centrosomal protein 57)
- SUN5 (Sad1 and UNC84 domain containing 5)
- BBS4 (Bardet-Biedl syndrome 4)
- SHANK1 (SH3 and multiple ankyrin repeat domains 1)
- NIN (ninein)
- G3BP2 (G3BP stress granule assembly factor 2)
- PCM1 (pericentriolar material 1)
- GOLPH3 (golgi phosphoprotein 3)
- BUB3 (BUB3 mitotic checkpoint protein)
- ANKRD13C (ankyrin repeat domain 13C)
- EZR (ezrin)
- VPS13A (vacuolar protein sorting 13 homolog A)
- FLNA (filamin A)
- SYNE2 (spectrin repeat containing nuclear envelope protein 2)
- FAF1 (Fas associated factor 1)
- PIP5K1C (phosphatidylinositol-4-phosphate 5-kinase type 1 gamma)
- ANK3 (ankyrin 3)
- TACC3 (transforming acidic coiled-coil containing protein 3)
- FLNB (filamin B)
- KDELR3 (KDEL endoplasmic reticulum protein retention receptor 3)
- ZNF207 (zinc finger protein 207)
- PML (PML nuclear body scaffold)
- SUN1 (Sad1 and UNC84 domain containing 1)
- PKD2 (polycystin 2, transient receptor potential cation channel)
- PDIA3 (protein disulfide isomerase family A member 3)
- SUN3 (Sad1 and UNC84 domain containing 3)

Link: http://amigo.geneontology.org/amigo/term/GO:0045185
